# Childhood Leukemia

Organism: Homo sapiens
Source: Harmonizome dataset DisGeNET Gene-Disease Associations
Set type: disease
Association: gene-disease associations curated from genetic association studies
Measurement: genetic association by data aggregation from genome-wide association and other genetic association studies

A leukemia that occurs in children. (Human Disease Ontology, DOID_7757)

Genes (1604):
A1CF, ABCB1, ABCB4, ABCB5, ABCB6, ABCC1, ABCC11, ABCC3, ABCC4, ABCC8, ABCG2, ABHD2, ABI1, ABL1, ABL2, ABO, ABR, ACD, ACE, ACHE, ACKR3, ACP1, ACP3, ACTB, ACTG1,
ACVRL1, ADA, ADAM10, ADAM17, ADAMTS1, ADCY7, ADCYAP1, ADD1, ADIPOQ, ADRA1A, ADRA2B, ADRM1, AFDN, AFF1, AFF4, AGFG2, AHI1, AHR, AHSA1, AICDA, AIMP2, AKAP13, AKR1B1, AKR1C3, AKR1C4,
AKT1, ALB, ALDH1A1, ALK, ALOX15, ALOX5, ALPI, ALPP, ANG, ANGPT2, ANK1, ANKRD26, ANP32B, ANPEP, ANXA2, ANXA7, ANXA8, ANXA8L1, AOX1, APAF1, APCDD1, APCS, APEX1, APOBEC1, APOBEC3A,
APOBEC3B, APP, APRT, AQP8, AR, ARAP1, ARHGAP24, ARHGEF1, ARHGEF12, ARID2, ARID4A, ARID5B, ARIH2, ARL6IP5, ARR3, ARSH, ASAP1, ASAP2, ASH1L, ASH2L, ASIP, ASNS, ASPA, ASPG, ASPM,
ASRGL1, ASXL1, ASXL2, ATF4, ATF7IP, ATG3, ATG5, ATIC, ATM, ATN1, ATP7A, ATR, ATRAID, ATXN1, AURKA, AURKB, AXL, B2M, B3GAT1, B4GALNT2, B4GALT1, BAALC, BACH2, BAG1, BAG3,
BAK1, BAX, BCAR1, BCL10, BCL11A, BCL2, BCL2A1, BCL2L1, BCL2L2, BCL2L2-PABPN1, BCL3, BCL6, BCOR, BCORL1, BCR, BDNF, BECN1, BLNK, BMAL1, BMI1, BMP2, BMP4, BPHL, BRAF, BRCA1,
BRCA2, BRD2, BRD4, BRI3BP, BRPF1, BRS3, BSG, BST2, BTG1, BTK, BUB1, C1QC, C3, C4BPA, CA2, CAB39L, CALCA, CALM1, CALM2, CALM3, CALR, CAMK4, CAMLG, CAMP, CAPS,
CASP14, CASP2, CASP3, CASP5, CASP7, CASP8, CASP9, CASR, CAV1, CBFA2T2, CBFA2T3, CBFB, CBL, CBLL2, CBS, CBX2, CBX7, CBX8, CCDC51, CCL2, CCL3, CCN2, CCNA1, CCNA2, CCNB1,
CCND1, CCND2, CCNG2, CCR2, CCR5, CCR6, CCR7, CD14, CD19, CD1A, CD1D, CD2, CD200, CD200R1, CD22, CD226, CD24, CD244, CD247, CD27, CD274, CD28, CD33, CD34, CD36,
CD37, CD38, CD3G, CD40, CD40LG, CD44, CD47, CD48, CD5, CD58, CD59, CD6, CD68, CD70, CD79A, CD79B, CD80, CD82, CD8A, CD8B, CD9, CD99, CDA, CDC34, CDC42,
CDC50A, CDC73, CDCP1, CDH1, CDK1, CDK2, CDK4, CDK5, CDK6, CDK8, CDK9, CDKN1A, CDKN1B, CDKN1C, CDKN2A, CDKN2B, CDKN2C, CDKN2D, CDX2, CDX4, CEBPA, CEBPB, CEBPE, CEBPZ, CEMP1,
CEP152, CES1, CFL1, CFTR, CGAS, CH25H, CHAF1B, CHD1, CHD5, CHEK1, CHEK2, CHGB, CHI3L1, CHMP5, CHRNA4, CIAPIN1, CIB1, CILK1, CIMAP2, CIP2A, CKB, CLEC11A, CLEC12A, CMPK1, CMTM5,
CNDP2, CNTF, CNTN2, CNTNAP1, COBL, COL11A2, COL18A1, COMMD3-BMI1, COPS5, COX8A, CP20, CR1, CR2, CREB1, CREBBP, CRISPLD2, CRK, CRKL, CRLF2, CRP, CRTC2, CRYZ, CSE1L, CSF1, CSF1R,
CSF2, CSF2RB, CSF3, CSF3R, CSHL1, CSNK2A1, CSNK2A2, CSNK2A3, CSPG4, CTBP2, CTCF, CTF1, CTLA4, CTNNA1, CTNNB1, CTNND1, CTSB, CTSG, CTSL, CUX1, CXADR, CXCL10, CXCL12, CXCL8, CXCR4,
CXCR6, CXorf66, CYBB, CYP1A1, CYP1B1, CYP2B6, CYP2D6, CYP2E1, CYP3A5, DACH1, DACT1, DAG1, DAPK1, DCC, DCDC2, DCK, DCLK1, DCLRE1C, DCTN4, DCTN6, DDIT4, DDR1, DDX4, DDX41, DDX53,
DECR1, DEFB1, DEK, DES, DGKA, DGKZ, DHFR, DHODH, DICER1, DKK1, DLD, DLL1, DLL4, DMBT1, DNA2, DNAJC2, DNASE1, DNER, DNMT1, DNMT3A, DNMT3B, DNTT, DOK1, DOK2, DOT1L,
DPP4, DPY30, DPYD, DTX2, DUSP1, DUX4, DYNLRB2, E2F1, EAF1, EBF1, EBI3, EBP, ECD, EDNRA, EDNRB, EEF1E1, EFNB1, EFNB2, EGF, EGFL7, EGFR, EGR1, EGR3, EHMT1, EHMT2,
EIF2AK2, EIF3A, EIF3D, EIF4E, EIF4EBP1, EIF6, ELANE, ELL, EMB, EMD, ENG, ENO2, ENOSF1, EP300, EPAS1, EPC2, EPCAM, EPHA1, EPHA3, EPHB2, EPO, EPOR, EPS15, ERBB3, ERCC2,
ERCC5, ERG, ERN1, ERVW-1, ESAM, ESM1, ESPL1, ESR1, ETS1, ETS2, ETV6, ETV7, EVPL, EWSR1, EXOSC5, EXT1, EZH1, EZH2, F2R, F2RL3, F3, F8, F9, FABP4, FAM168A,
FANCB, FANCD2, FANCF, FAS, FASLG, FAT1, FBLIM1, FBXO9, FBXW11, FBXW7, FCER2, FCGR2A, FCGR2B, FCGR2C, FCGR3A, FCGR3B, FCGRT, FCHSD2, FDXR, FEN1, FES, FGF1, FGF2, FGF4, FGFR1,
FGFR2, FGFR3, FH, FHIT, FIP1L1, FLI1, FLII, FLNC, FLT1, FLT3, FLT3LG, FLT4, FLVCR1, FMNL1, FMOD, FN1, FOLH1, FOS, FOXM1, FOXO1, FOXO3, FOXP3, FPGS, FPR1, FSD1,
FSD1L, FTO, FUBP1, FUS, FUT1, FUT3, FUT4, FXN, FZD4, FZD9, G6PD, GAB2, GABPA, GADD45A, GADD45GIP1, GAS6, GAS7, GAST, GATA1, GATA2, GATA3, GATA4, GATA5, GATA6, GATD3,
GDE1, GEM, GEN1, GFI1, GFI1B, GGH, GH1, GINS2, GIPC1, GJA1, GJB7, GLB1, GLI1, GLI2, GLIS2, GLS, GNB1, GNB2, GNL3, GOLGA6A, GOPC, GORASP1, GPHN, GPI, GPR137,
GPR151, GPR180, GPR42, GPRC5A, GPRC6A, GPT, GPX3, GRAP2, GRB10, GRB2, GRIA3, GRM3, GSK3B, GSN, GSTA1, GSTK1, GSTM1, GSTO1, GSTP1, GSTT1, GTF2H1, GYPA, GYPB, GYPE, GZMB,
H2AX, H2AZ1, H4C1, H4C11, H4C12, H4C13, H4C14, H4C15, H4C16, H4C2, H4C3, H4C4, H4C5, H4C6, H4C8, H4C9, HAVCR2, HAX1, HDAC1, HDAC2, HDAC4, HDAC6, HDAC7, HDAC9, HDC,
HECTD4, HEMGN, HERPUD1, HES1, HFE, HGF, HIF1A, HIP1, HIPK2, HK1, HK2, HLA-A, HLA-B, HLA-C, HLA-DPB1, HLA-DQB1, HLA-G, HLF, HMBS, HMGA2, HMGB1, HMGB2, HMGB3, HMGCR, HMMR,
HMOX1, HNF1A, HNRNPA1, HNRNPDL, HOXA1, HOXA10, HOXA11, HOXA13, HOXA3, HOXA4, HOXA5, HOXA6, HOXA7, HOXA9, HOXB1, HOXB13, HOXB2, HOXB3, HOXB4, HOXB5, HOXB6, HOXB7, HOXB8, HOXB9, HOXC10,
HOXD13, HP, HPGDS, HPRT1, HRAS, HSD11B2, HSF1, HSP90AA1, HSPA4, HSPA4L, HSPA5, HSPA9, HSPB1, HSPB2, HSPB3, HSPB8, HTN3, IAPP, ICAM1, ID1, IDH1, IDH2, IER3, IFI27, IFIT3,
IFNA1, IFNA13, IFNAR1, IFNB1, IFNG, IGF1, IGF1R, IGF2, IGF2BP1, IGF2BP2, IGF2BP3, IGFBP2, IGFBP4, IGFBP7, IGH, IGL, IKBKE, IKZF1, IKZF3, IL10, IL11, IL15, IL15RA, IL17A, IL17D,
IL18, IL18R1, IL1A, IL1B, IL1R1, IL1RN, IL2, IL21, IL22, IL23A, IL24, IL27, IL2RA, IL2RG, IL3, IL33R, IL3RA, IL4, IL5, IL6, IL6ST, IL7, IL7R, IL9, ILK,
INA, INPP4B, INPP5D, INTS3, IRAK1, IRF1, IRF4, IRF8, ISG20, ITGA2B, ITGA6, ITGAL, ITGAM, ITGB2, ITGB3, JAK1, JAK2, JAK3, JAM3, JARID2, JMJD1C, JUN, KAT2A, KAT6A, KAT6B,
KAT8, KCNH1, KCNH2, KDM1A, KDM2B, KDM3B, KDM4C, KDM5A, KDM5B, KDM6A, KDM6B, KDR, KHDRBS1, KIR2DL1, KIR2DS1, KIR2DS4, KIR2DS5, KIR3DL1, KIR3DL2, KIT, KLF1, KLF2, KLF4, KLK3, KLRC4-KLRK1,
KLRF1, KLRK1, KMT2A, KMT2B, KMT2C, KMT2D, KMT5B, KNL1, KRAS, KRT20, KRT7, KSR1, KYAT3, L3MBTL1, LAG3, LAMB3, LAMP5, LAMTOR1, LARP6, LCK, LCN2, LDB1, LDHA, LDLR, LEF1,
LEP, LEPR, LETMD1, LGALS1, LGALS3, LGR6, LIF, LIFR, LIG4, LIMS1, LIN28A, LIN28B, LITAF, LLGL1, LMNA, LMO1, LMO2, LOC102724023, LOC102724560, LONP1, LOX, LPAR2, LPAR3, LPXN, LRP1,
LRP6, LRPPRC, LRRK2, LRSAM1, LTA, LTB, LTB4R, LTB4R2, LTF, LTK, LXN, LY9, LYL1, LYN, LYPD4, LYZ, MACROD1, MAFK, MAGEA1, MAGED4, MAGED4B, MAGEF1, MAGT1, MAP2K1, MAP2K5,
MAP2K7, MAP3K20, MAP3K7, MAPK1, MAPK14, MAPK3, MAPK7, MAPK8, MAPK9, MARCHF8, MARCKSL1, MARK2, MARVELD2, MATK, MBD2, MBD3, MBL2, MBP, MCL1, MCM3, MCM7, MDK, MDM2, MDM4, ME2,
MECOM, MECP2, MED15, MEF2C, MEF2D, MEIS1, MEIS2, MEN1, MERTK, MET, METTL14, METTL3, MFAP1, MGMT, MIA, MICA, MKRN2, MLC1, MLF1, MLH1, MLLT1, MLLT10, MLLT11, MLLT3, MLXIP,
MLXIPL, MME, MMP1, MMP2, MMP7, MMP8, MMP9, MNAT1, MNDA, MNX1, MOV10, MPL, MPO, MRC1, MRE11, MRGPRF, MRGPRX1, MRGPRX3, MRGPRX4, MRPL28, MRPL58, MRPS30, MRTFA, MS4A1, MS4A3,
MSC, MSH2, MSH3, MSH6, MSI2, MSLN, MSR1, MSX1, MT-CO1, MT-CO2, MT-CYB, MTHFD2, MTHFR, MTOR, MTPAP, MTR, MTRR, MTTP, MTX1, MUC1, MUL1, MVP, MYB, MYBL2, MYC,
MYCBP, MYCBP2, MYCN, MYD88, MYDGF, MYH11, MYLIP, MYOD1, MZF1, NAMPT, NANOG, NAT2, NBN, NCAM1, NCOA2, NCOR1, NCOR2, NCR1, NCR3, NDN, NECTIN2, NEDD8, NES, NF1, NFAT5,
NFATC3, NFE2L2, NFKB1, NGF, NGFR, NKX2-3, NLRP2, NME1, NNAT, NOD2, NOG, NOS3, NOTCH1, NOTCH3, NOTCH4, NOX5, NPM1, NPY, NQO1, NR0B2, NR1I2, NR1I3, NR3C1, NR3C2, NR4A1,
NR4A3, NR5A1, NR5A2, NRARP, NRAS, NRP1, NSD1, NSD3, NT5C1A, NT5C2, NT5E, NTRK1, NUCLEOLIN, NUDC, NUDCD1, NUDT15, NUDT21, NUP214, NUP62, NUP98, NUTM1, NXT1, OAZ1, ODC1, OLIG2,
OPN1LW, OPN1SW, OPRK1, OSCP1, OXER1, P2RX5, P2RX7, P2RY1, PACSIN2, PAEP, PAFAH1B1, PAG1, PAK1, PAPOLA, PAQR3, PARG, PARK7, PARP1, PARP4, PAWR, PAX5, PAX6, PBK, PBX1, PBX3,
PCBP4, PCDH10, PCLAF, PCNA, PDAP1, PDCD5, PDGFB, PDGFRA, PDGFRB, PDIK1L, PDLIM7, PDP1, PDPN, PECAM1, PER2, PF4, PFDN5, PGD, PGP, PHB1, PHB2, PHC1, PHF6, PHF8, PHGDH,
PI4K2B, PIAS1, PICALM, PIK3CA, PIK3CB, PIK3CD, PIK3CG, PIK3R1, PIK3R2, PIM1, PIM2, PIM3, PIN1, PIP4K2A, PITX2, PKD2, PKM, PKNOX1, PLA2R1, PLAGL2, PLAT, PLAU, PLEKHB1, PLK1, PLK4,
PMAIP1, PMEL, PMEPA1, PML, POGLUT1, POLDIP2, POLM, POMC, PON1, PON2, POSTN, POU2F1, POU3F1, POU4F1, POU5F1, PPARA, PPARG, PPBP, PPIB, PPM1D, PPM1K, PPP2R5C, PPP5C, PRAM1, PRAME,
PRDM1, PRDM14, PRDM16, PRDM2, PRF1, PRG4, PRKAA1, PRKAA2, PRKAB1, PRKAR1A, PRKN, PRL, PRMT1, PRMT5, PROM1, PRRX1, PRTN3, PSEN1, PSIP1, PSMA7, PSMB6, PSMD9, PTEN, PTGS1, PTGS2,
PTK2B, PTK7, PTN, PTPA, PTPN1, PTPN11, PTPN13, PTPN2, PTPN4, PTPN6, PTPRA, PTPRC, PTPRO, PTTG1, PTX3, PVALB, PVR, PVRIG, QPCT, QRSL1, RAB27A, RAB40B, RAB8A, RAB9A, RAC1,
RAC2, RAD50, RAD51, RAD52, RAF1, RAG1, RAG2, RALA, RALBP1, RANGAP1, RAP1GAP, RARA, RARG, RARRES1, RARS1, RASGRF1, RB1, RBFOX2, RBL1, RBM15, RBMXL1, RBPJ, RCBTB1, RECQL4, REG1A,
REG3A, RELA, REN, RERE, RFC1, RGCC, RGPD2, RHOXF2, RIPK1, RIPK3, RNASE3, RNF19A, RNF20, RNF6, ROBO4, ROCK1, ROPN1L, ROR1, ROR2, ROS1, RPL15, RPL22, RPN1, RPS19, RPS6KA3,
RPS6KB1, RPSA, RRAS, RTEL1, RTN4R, RUNX1, RUNX1T1, RUNX2, RUNX3, RUVBL2, RXRA, S100A10, S100A11, S100A4, S100A8, S100A9, S100B, SACM1L, SALL4, SAMHD1, SBDS, SCLY, SCO2, SCT, SELE,
SELL, SELP, SELPLG, SEMG1, SEPTIN11, SEPTIN5, SEPTIN6, SEPTIN9, SERINC3, SERINC5, SERP2, SERPINA4, SET, SETBP1, SETD1A, SETD1B, SETD2, SETDB1, SETX, SF3B1, SFRP5, SGK3, SGSM3, SH2B2, SH2B3,
SH3BP4, SH3GL1, SHB, SHMT1, SIGIRR, SIGLEC1, SIGLEC10, SIRT1, SIRT6, SIX1, SLC12A9, SLC19A1, SLC22A1, SLC22A16, SLC22A4, SLC23A2, SLC25A20, SLC29A1, SLC29A2, SLC39A8, SLC46A1, SLC52A2, SLC5A6, SLC9A1, SLCO1B1,
SLCO6A1, SLFN11, SMAD2, SMAD4, SMAD5, SMAD7, SMARCA1, SMARCA2, SMARCA4, SMARCA5, SMARCD2, SMC4, SMCHD1, SMPD1, SMPD2, SMPX, SMYD2, SMYD3, SMYD5, SNAP25, SNAP91, SNCA, SNF8, SOAT1, SOCS1,
SOCS3, SOCS5, SOD1, SOD2, SON, SOS1, SOX10, SOX11, SOX2, SOX4, SOX6, SOX7, SP1, SP100, SPAG9, SPANXB1, SPARC, SPG7, SPI1, SPIB, SPINK6, SPN, SPP1, SPTBN1, SQSTM1,
SRC, SRI, SRPK1, SRPK2, SRSF2, SSBP2, SSRP1, SST, SSTR4, ST8SIA4, STAG2, STAT1, STAT3, STAT5A, STAT5B, STAT6, STC1, STIL, STIM2, STMN1, STUB1, SUB1, SULT2A1, SUV39H1, SUV39H2,
SWT1, SYK, SYNE1, SYT1, TAC1, TACR1, TAF15, TAL1, TALDO1, TAT, TBC1D9, TBPL1, TCF3, TCF4, TCF7, TCF7L1, TCF7L2, TCHP, TCL1A, TCL1B, TCN2, TEAD1, TEF, TEK, TELO2,
TERF1, TERF2, TERT, TES, TESC, TET1, TET2, TF, TFCP2, TFIP11, TFPI2, TFPT, TFR2, TFRC, TGFB1, TGFBI, THBS1, THOP1, THPO, THUMPD1, THY1, TICAM2, TIGAR, TIMP2, TJP2,
TK1, TLE1, TLR2, TLR3, TLR4, TLR7, TLR9, TLX1, TLX3, TMBIM6, TMED7, TMED7-TICAM2, TMEM132D, TNC, TNF, TNFAIP3, TNFRSF10A, TNFRSF10B, TNFRSF10C, TNFRSF10D, TNFRSF11A, TNFRSF12A, TNFRSF13B, TNFRSF17, TNFRSF18,
TNFRSF8, TNFRSF9, TNFSF10, TNFSF13, TNFSF13B, TNFSF9, TNK1, TNK2, TNPO3, TNR, TOP1, TOP2A, TOX, TP53, TP53BP2, TP73, TPD52, TPM3, TPMT, TPPP2, TRAF1, TRB, TRD, TRIB1, TRIB2,
TRIB3, TRIM13, TRIM21, TRIM25, TRIM28, TRIM5, TRIM62, TRPM5, TRPM7, TRPV2, TRPV5, TRPV6, TSC22D3, TSG101, TSGA10, TSLP, TTN, TUSC2, TWIST1, TWIST2, TXNIP, TYK2, TYMS, TYR, UBA5,
UBE2E2, UBE2I, UBE2L6, UBR5, UFD1, UGCG, UGT1A1, UHMK1, UHRF1, ULBP1, ULBP2, UMOD, UNC13D, UNG, UQCRFS1, USP1, USP10, USP39, USP42, USP7, USP9X, VANGL2, VAV1, VCAM1, VDAC1,
VDR, VEGFA, VIM, VPS13B, VPS51, VSTM1, VTCN1, VWF, WDR5, WEE1, WLS, WNK1, WNT3A, WNT4, WNT5A, WNT7A, WSB2, WT1, WWC1, WWOX, XIAP, XPC, XPR1, XRCC1, XRCC3,
XRCC4, XRCC6, YBX1, YY1, ZAP70, ZBTB16, ZBTB38, ZC3H12A, ZC3H7A, ZEB2, ZFP36, ZFP36L2, ZFP64, ZFX, ZFYVE19, ZHX2, ZMIZ1, ZMPSTE24, ZNF197, ZNF224, ZNF268, ZNF296, ZNF300, ZNF382, ZNF384,
ZNF521, ZNF695, ZNRD2, ZYX

Link: https://www.disgenet.org/browser/0/1/0/C1332977
